microRNA set: Ctu1
Species: Mus musculus
Database: miEAA, miRTarBase mature

microRNAs (1):
mmu-miR-758-3p
